Organism: Arabidopsis thaliana
Source: AGRIS AtRegNet

DAP-seq targets, PMID 27203113 (1182):
LSP1, CBL3, SP1L4, AT5G02850, AT4G11300, AT1G30130, LpxB, AT5G49280, PRA1.H, AT1G23040, AT4G22030, BSL2, HCF243, AT1G74060, AT3G49080, AT1G17160, ATXR2, AT1G22410, RAP2.10, AGP25, AT1G63040, ROXY2, AT1G03440, NCED5, BBX28,
AT-HSFA5, DIC3, AT1G28390, AT2G36210, AHL22, AT5G10770, RHL2, AT3G04500, AT5G03795, AT1G75550, AT1G24310, PLL2, AT5G23130, IAA20, AT1G23170, CIPK4, PGIP2, PUP5, AT2G03410, CID12, AGO3, EXP3, AT5G48560, AT5G53030, SLP2,
AT1G15140, PUB25, AT2G42760, GRP5, SLD1, YUC8, AT5G62065, ERF-1, CIP8, GH9B18, AT1G66245, AT5G39020, E2F3, NVL, AT3G48800, PID, EXO70D3, AT1G14780, RUS1, AT5G09445, AT2G34810, AT5G27690, IDH-III, U11/U12-31K, AT5G21950,
DRT100, AT3G59680, RHA3A, RAV2, MOT1, AIR9, RPI2, AT2G05441, AT5G19570, RBOH F, AT5G64730, HB33, AT5G62210, AT3G05510, AT5G04680, AT2G17650, CLE17, AT5G63350, COPT2, AT1G10850, PRMT10, UCP5, AT2G16835, FH8, AT1G56210,
AT3G20640, TRM10, RD26, AT5G65620, PUB19, AT1G66820, EXLA2, EXL5, HSL1, AT1G22030, AAE7, DCI1, AT4G29240, AT2G32040, AT1G65070, BAM3, AT4G20390, RAS1, OFP6, RPH1, AT3G04600, PLSP1, CINV1, AT5G20870, FMO1,
LRX3, AT5G01320, AT5G62760, PLP9, HDA18, YUC1, AT3G51620, ABCG8, AT4G11870, DFL1, AT1G06030, AT3G60110, AT3G08910, IQD23, CYP78A9, AT4G13100, ERD5, PP2-B11, EID1, AT5G44565, AT2G46160, AT4G30460, AT2G01008, 5PTASE13, OHP2,
AT2G18840, AT1G15830, AT3G09000, SAP, AT2G27260, AT2G38070, AT1G31220, AT4G36010, PSAD-1, AT5G31804, AT5G61490, AT3G16350, AT1G64107, AT4G15750, AT3G49370, AT1G79660, IPT3, AT4G27240, RAP2.4, AT5G04000, AT4G29735, AT3G02670, AT2G47310, AT5G41020, AT3G21371,
CRF1, sks13, emb2737, AT5G11550, MEE12, AT2G44940, AT3G22072, AT2G42150, AAE5, LHT7, AT5G42610, BLH4, AT3G60200, CCR4, AT1G72790, AT1G70750, GIL1, GR, AT5G18320, AT1G50660, NOL, AT5G02430, FLA15, PLL3, LysoPL2,
UBP18, LRR XI-23, BXL1, AT1G23074, AT5G07950, PnsL3, AT5G55610, PGDH, PIN6, AT2G35460, ECI1, TEL2, AT5G54630, AT5G27970, AT5G35970, AT1G73240, HDG9, AT1G02550, AT4G02820, AT4G06700, AT3G33055, GRP2, SDH4, PIRL9, BRI1,
AT5G61412, TIFY8, AT5G48320, AT2G43800, AT2G44530, AT1G23530, AT3G19100, AT5G15220, MAKR3, MEB2, HOG1, 4CL1, DIC2, AT2G27580, AT1G61930, CRK42, AT4G19452, AT5G14240, AT5G44080, AT4G36750, AT5G04760, AT4G17085, CAT7, AT1G15840, CNGC18,
AT2G17860, AT5G19050, BAG1, AT4G30370, AT2G41750, AT3G61490, CPNIFS, NPH4, HAM3, AT2G35900, AT3G13310, AT3G12260, AT3G61260, AT3G20300, AT3G53400, AT1G64430, AT2G13440, AT1G54200, AT4G17975, GL22, AT3G21300, AT3G29060, AT1G04930, AT3G05220, CKX2,
AT2G35945, LOL1, AT5G49840, AT3G51990, AT3G53040, AT2G17110, AT3G61020, AT5G23170, ABI4, GLIP4, AT1G25422, ATL4, AT1G27930, AT2G20330, PERK9, AT3G29644, AT3G58795, AT1G61730, RALF23, BMY2, AT3G16280, Rap2.6L, AT4G30410, NIP5;1, AT1G62301,
AT3G50140, AT2G22425, PAKRP1, AT1G07200, SIP4, AT2G33855, AT3G57500, RSW10, AT5G46170, AT1G72170, AT4G18690, AT1G01320, IAMT1, AT1G64530, TAF15b, GRP2B, AT5G39535, GNA1, AT2G39980, JMJD5, AT2G36300, AT3G62570, AT1G18680, AT3G02060, AT1G76240,
AT5G42440, AT3G15680, AT1G32190, AT1G08845, TRM3, AT1G32220, AT2G17020, PREP2, BZIP25, CI51, AT2G34610, WRKY29, DRT102, AT3G27250, AT1G30780, AT3G14240, AT3G23450, AT4G17440, AT2G23060, AT2G37110, GH9A1, GATL5, AT2G22900, XT2, AT5G62290,
AT5G65480, AT3G21215, AT5G21280, RLP57, AT3G10040, IDD1, AT2G24580, IRX12, AT5G28635, RPL4, WAG1, emb2004, AT5G64420, AT1G02660, AT1G61080, AT5G15060, CRF5, AZG2, TIR1, NF-YC13, AT5G54585, ATS1, DPMS1, AT2G25870, AT3G06750,
FH6, AT5G43410, AT3G29070, H2AXA, PATL1, AT2G14878, AT1G11540, WRKY14, AT3G31023, CAT6, ATL8, DOT1, SUS2, AT5G55790, HB26, AT3G06180, AT5G11416, AT1G04445, CRK36, FLA2, J11, AT3G41979, AT1G06750, AT1G49650, AT3G25700,
SRC2, AT3G15110, TCP4, AT5G66560, PRA1.B3, AT2G37830, AT2G02970, PRX52, AT1G32120, AT4G18570, MGT4, AT5G22050, AT3G60410, AT3G18170, SIP1, SPL7, DRB2, AT4G29030, GMII, AT5G49640, ENODL7, AT1G68200, AT5G62720, AT1G79070, AT4G33060,
AT4G33070, ARF10, VIT1, JLO, AT4G12450, PDIL1-5, AT1G48490, AT3G21610, AT5G67000, AT4G33160, AT1G03140, AT5G63620, RS2Z32, ASIL2, SRP3, Cand7, AT4G31520, AT2G17880, AT4G35400, AT1G23780, AT1G73700, AT3G18230, AT2G36885, AT3G57210, AT5G64320,
HAM1, AT3G53402, AT1G72800, AT1G10020, RGL1, PSD1, AT1G18170, AT3G07195, AT1G68340, UNE17, maMYB, DHS, RBOHD, NSH3, EXL2, IQD27, AT4G31460, MDAR6, AT3G11690, AT1G30880, AT4G33440, NF-YC1, AT2G02061, AT1G68360, AT3G04640,
FTSH6, AT1G01980, LGO, PP2-B1, MPL1, AT4G02940, AT4G00390, AT4G36180, AT2G30270, AT5G18200, MYC2, AT2G46200, SGR5, AT3G60930, FLN1, AT5G63480, AT4G19450, AT3G43670, AT4G22066, GATA9, ADS2, MYB109, AT1G27880, AT1G78995, DRNL,
LRP1, PRP40C, AT1G01300, AT1G54215, BBX13, KNAT3, AT3G30380, AT5G62150, AT1G11740, Phox4, RIP1, AT5G65900, COR15A, FMO GS-OX4, MIND, SAP7, AT4G16750, RBP47C', PCFS4, AT3G11590, AT2G43140, AT1G14560, AT1G09520, AT2G35540, GATA4,
AT5G14850, AT3G55420, AT4G16790, AT4G10010, IPMI1, AT1G70620, AT2G25450, GAE2, AT3G05470, ARGOS, AT5G52420, AT5G61865, MBD8, AT1G21440, AT4G17840, AT1G09750, AT5G02530, BSK1, AT3G59300, TTL4, AT4G35160, AGT3, AT3G19320, AT4G12130, RCD1,
AT1G22910, AT1G51540, ERF5, WRKY7, DEAR3, LCR66, AT1G22190, PAB8, AT5G64910, AT5G63940, AT2G25460, AT3G05570, AT1G19320, AT4G37250, KEG, HAT2, CIPK18, AT5G28300, CAN, AT3G33058, NDPK2, AT2G22200, AT2G33847, AT2G30362, CYP81F2,
AT2G08986, AT3G08640, AT5G25070, LBD38, AT1G03230, EXO70B2, PTAC9, AT3G47910, ERF4, AT1G11520, AT2G04850, ZFP6, delta-ADR, HEXO3, AT1G68238, AT5G67290, PERK14, AT5G55060, AT3G52730, AT3G50650, RLK, AT1G45165, AT2G26520, AT1G67050, AT3G04590,
AT3G28330, APL, STY2, AT3G06130, AT1G44224, CCR3, SEC15B, AT1G33290, MSL4, AT3G60897, AMR1, AT4G06599, FMO GS-OX5, AT3G03456, PIF4, AT2G01023, AT3G56300, AT2G25130, HB27, AT2G23540, ACA.l, AT3G06410, AK-HSDH II, AT5G19090, ADT6,
AT4G20820, ATGA2OX3, PATL2, PLAT1, AT4G22320, AT5G58680, AT2G44581, AT4G03100, PHS1, TLP9, AT5G66580, AT1G72210, AT1G05291, AT5G54300, AT2G31990, ABCA2, AT5G24430, AT5G57070, AT5G66650, RUP2, AT3G13670, RPL, RBP45B, TLP7, EXL3,
AT5G05090, XSP1, AT3G02880, AT4G23870, AT4G27350, IMPL1, AT2G44430, AT1G15400, AT5G25940, GAMMA-TIP, AT5G51500, NGA3, AT2G23755, AT4G25390, PHT3;3, AT3G61280, AZG1, AT5G41950, AT2G05920, TCP11, AT3G22968, AT1G04330, AT5G44540, AT4G01985, LAC12,
WAVH1, TIM50, AT1G53370, BZR1, AMP1, AT4G21437, AT1G32690, PUB26, AT2G21340, CHAL, PLA-I{beta]2, AT3G13780, MAPKKK18, AT1G12130, PAB3, AT4G22020, TMN1, PDX1.1, AT5G16250, AT1G06002, AT1G22540, AT5G61470, MED22B, UNE12, SLD2,
AT4G31030, AT3G57790, AT4G36520, AT3G18050, AT5G12260, AT1G52140, AT5G12010, AT5G08670, AT5G64430, AGO2, AT4G03620, AT3G61920, ERF10, AT1G49580, RAB18, AT2G21380, TCP8, AGT2, AT1G66890, AT2G20050, GER3, AT1G12380, HB5, AT3G06780, AT2G41225,
AT5G11000, CBF4, AT3G02740, AT3G55160, AT5G23850, AT4G28815, AT5G52450, AT3G07540, AT5G18340, AT4G18630, AT4G30097, RAD23C, ERF13, CDPK6, AT1G11380, AT1G02710, AT4G39955, AT4G32030, AT5G13260, AT5G64230, AT1G44740, AT3G51250, AT5G43020, mtLPD1, AT5G18130,
bZIP52, RAD50, AT5G14140, AT5G07960, AT2G33160, PDIL1-6, AT2G05510, FLA8, TCP2, AT1G30740, AT3G53840, AT1G12080, PRP4, AT1G31730, Iqd4, AT4G01410, RHA3B, NHL12, HSK, AT3G25610, AT5G25800, mtLPD2, AT3G48490, AT1G19490, AT4G25433,
CLH1, AT4G21910, AT2G37840, AT1G63240, CHX20, AHG2, AT5G58900, AT5G03140, MSL6, AT2G22590, AT3G52800, AT1G03220, AT1G21740, MAP70-2, WRKY65, AT2G19310, AT3G11640, ENODL4, PSB27, AT1G78810, AT5G51590, BAC2, PAB4, BSK10, PERK8,
AT5G59070, PRS3, NTRA, HTH, AT5G56980, AT2G24310, AT3G25590, RMI1, AT5G65660, AT3G50420, GLDH, PPD6, RPN1A, GRP7, AT3G51120, LBD11, OFP12, MBP2, AT2G21780, AT1G70570, AT2G41870, FBS4, AT1G50040, EMB1865, ABCB20,
CAT9, AT1G77200, ESP4, LBD37, CUC2, AT3G05937, AT5G08680, LIL3:1, AT3G15780, IQD25, AT3G55020, AT4G18680, AT2G40400, AT3G59110, ADT5, AT1G34590, PCME, GATA1, STN8, AT5G14280, SIP1A, RUP1, AGP11, EMB2766, AT3G61810,
GAE5, TPPJ, PDC3, DiT2.2, E2F1, AT1G27210, AT2G35920, AT2G27310, AT2G22790, AT3G10035, RK1, ACA8, ERF2, TH8, GLK2, G18F, UCC1, EMB2730, emb1513, scpl25, AT2G34360, AT5G46730, MTO1, AT2G23300, GH9B6,
SR1, CLC-E, GAE3, ERF12, AT3G15300, AT1G78020, AFH14, GATA5, AT3G07180, AT5G14720, SHW1, DEG1, AT1G34570, Cand2, VHA-C3, SYP32, WOX8, AT5G62280, AT4G15160, FAP3, AT2G36030, AT3G46570, AT1G11175, AFH1, AT5G60680,
FP3, AGP31, AT1G74410, ATL5, GLY2, AT5G55180, AKINBETA1, WRKY15, AT3G18360, AT2G34510, AT1G63570, AT5G23250, AGO10, AAT, FBH4, AO1, AT4G02370, AT2G28920, AT4G21660, GA2OX2, AT3G14480, AT5G11650, MAPKKK17, AT3G15520, AT3G04350,
AT1G78110, FH3, AT4G36230, AT4G02100, RBP47C, PHT3;2, AT3G13965, AT5G60010, AT3G22970, PUP1, AT5G60460, CHB3, AT4G20040, NAKR2, AT1G18910, AT4G38552, AT3G03680, AT3G24480, LECRKA4.1, TAAC, AT2G20760, AT1G64380, MVP1, LOH1, Mfl1,
AT1G33250, AT1G03730, PHOS34, AT3G48510, AT3G44150, NRT2.5, AT1G36060, AT2G03550, PHT4;3, AT1G67570, GRXS13, 4CL5, RAP2.12, AT4G25290, AT2G22660, EDL3, LCBK2, PYL7, GRP23, AT2G11890, MOP10, AT3G56810, AT5G37790, AT2G45840, AT4G12980,
AT3G58660, AT5G60840, AT2G20560, AT1G05060, AT2G16630, AT1G71170, AT5G01712, AT2G15440, JAL34, WRKY27, STZ, ATLP-1, ABA1, FLR1, MKK5, AT1G10350, SKU5, AT3G49890, AT3G10300, AT3G28840, CRF8, CCR1, ELF7, RABA4B, AT3G01430,
AT2G30560, ASHR2, AT3G10720, AT3G09060, FAP1, NHL3, AT5G43770, AT5G57710, ECP63, AT1G02650, AT1G59910, SUC1, AT2G04190, AT1G01540, LHB1B1, AT1G75230, AT2G42660, AGP17, AT1G10690, QKY, TMAC2, AT2G29510, AT5G13100, RABA3, AT4G25410,
ARR4, TLP-3, GH9B8, AT2G37400, OBP4, HKL3, SOM, AT1G04800, AT5G01710, AT1G20110, GRP9, ETT, LBD25, AT5G62820, MAP18, AT3G45160, TDT, MTA, AT1G75800, AT1G36980, AT1G11700, AT4G22360, GUN4, GATA29, FLA1,
HON5, AT2G21290, AT3G04930, MAPKKK15, CYP81F3, AT1G02405, AT1G63850, SWA1, SWI3B, AT1G12320, AT1G53645, AT1G12850, GSL1, LBD4, AT2G23390, HB22, TTL3, AT3G60935, UNE1, AT3G44950, AT5G62370, AT5G08060, AT4G13690, AT1G54320, AT5G11840,
RFO1, PSAT1, AT1G13610, EX2, GATL7, PYL13, AT2G36026, AT1G64450, CRK, pEARLI4, AT4G25150, CHR4, REP, IQD26, BEN1, TIP2, AT5G09443, AT2G19610, AT1G16445, PHT1;8, HAM2, AT5G47900, CYP77B1, EDD1, AT5G14690,
AT3G58630, AT3G61550, ZAT7, AT1G05020, AT2G47970, FH4, AT4G14970, IAA16, AT2G01920, CLS, FRB1, AT5G24460, AT3G17950, SAUR21, ATMPK8, AT4G39670, AT3G51290, AT5G62580, NIA1, 3BETAHSD/D2, BGAL3, RAV1, PELPK2, AT1G72740, AT2G43340,
HCF107, MGT9, RALFL25, RDUF1, PERK13, AT5G26622, LFR, AT4G30310, iqd21, AT2G19572, AT3G16510, AT1G48570, AT1G12800, AT1G10140, AT4G34480, NIA2, SPX4, AP4.3A, IRX15-L, AT2G36240, AT2G38090, FLA12, ZIP5, HAT9, AT1G65030,
AT4G01730, LTPG2, AT4G15650, AT1G05135, WOX11, AT5G06380, ABCI12, AT1G75050, AT2G35640, COPT5, AT1G72180, AT1G49840, OFP1, NTRC, AT1G75000, AT1G34300, PG1, AT1G21580, AT5G08720, LARP1c, WOX13, AT1G78640, XXT3, AT2G31590, YCF37,
AT5G02890, BLOS1, AT2G41231, AT2G44578, OFP7, AT4G22830, AT5G28040

Transcription factor: LOB (AT5G63090)
